# NAD+-protein-arginine ADP-ribosyltransferase activity

Organism: Macaca mulatta
Source: Gene Ontology annotations
Aspect: molecular function
Evidence codes: IEA electronic annotation

Catalysis of the reaction: L-arginyl-[protein] + NAD+ = H+ + (ADP-D-ribosyl)-L-arginyl-[protein] + nicotinamide.

Genes annotated directly: enables, IEA (4):
ART1 ART3 ART5 ART4

Identifier: GO:0106274
Synonyms: NAD(+):L-arginine ADP-D-ribosyltransferase activity; NAD(P)(+)--arginine ADP-ribosyltransferase activity; NAD(P)+:L-arginine ADP-D-ribosyltransferase activity; peptidyl-arginine ADP-ribosylation activity; protein-arginine ADP-ribosyltransferase activity
Parent terms: is a NAD+-protein mono-ADP-ribosyltransferase activity
